microRNA set: CSPG4
Species: Homo sapiens
Database: miEAA, miRTarBase mature

microRNAs (1):
hsa-miR-124-3p
